C7orf50
Homo sapiens, Harmonizome dataset Pathway Commons Protein-Protein Interactions

chromosome 7 open reading frame 50.  (NCBI Entrez Gene Database, 84310)

Link: http://www.ncbi.nlm.nih.gov/gene/84310
Set type: interacting protein
Association: protein-protein associations from low-throughput or high-throughput protein-protein interaction data
Measurement: association by data aggregation

Genes (708):
SRSF6, CALR, HDAC1, NOA1, ULK3, RPS6KA4, TMED10, HSPA9, HRNR, RBM3, SGPL1, RPS3A, PRDX1, RPS6KA3, MCM5, LRRC59, IGF2BP2, KRT8, ZC3H15, YWHAQ, EXOSC4, RPL15, IDS, EIF3D, STK3,
PSMC4, UBC, NOC3L, KRT13, POLR1A, YWHAE, YWHAG, TMEM109, H4C6, PPP1CA, PLEC, RRBP1, EXOSC3, RBM14, GRWD1, FAM120A, ARFGEF2, ANXA1, C8orf33, TANK, CAVIN1, RPL6, TMED2, LARS1, PTK2B,
PSMD13, TP53BP1, SRSF3, INTS14, KRT2, RTRAF, HADHA, ARG1, PRKAG1, CAD, AIFM1, KRT7, PRKCD, ACACA, LGALS3BP, FUBP3, SRPRA, MRPS28, BMS1, EIF4B, PUS1, TGM3, XRN2, DDX20, DAP3,
RPS3, HNRNPDL, MAP1B, EIF3M, HNRNPA3, KCTD12, HNRNPH1, HNRNPUL2, POLRMT, PRKAB2, PABPN1, KPNB1, JUP, POLR2A, RPS18, EMG1, HNRNPR, FBXO25, ANXA2, MCM3, TBK1, MRPS31, SMC3, EEF1B2, TECR,
H3C2, CAMK1D, LYAR, MRPS18B, EXOSC2, NOP56, ATP5F1C, TNK2, ME2, C1QBP, RPS13, RPL27A, DHX30, H2BC5, ATP5F1D, HNRNPD, MTDH, KRT19, RPS12, LARP4, COPA, FLNB, SF3B1, KRT17, RANGAP1,
POLDIP3, POLR1C, CDK2AP1, DLST, GTF3C1, SRPK1, ENO1, RPL12, CCT7, NPM1, APP, THBS1, SF3B3, RPL30, FXR1, BMP2K, RPL13A, RPS20, GSK3B, TRMT6, CCDC86, SRP14, RPL26, PNPLA6, ALB,
PRKCSH, USP39, GCN1, PTRH2, ALYREF, IFI16, HSP90AA1, MARK2, COPS5, MVP, SRP9, SRPRB, G3BP1, AP2M1, MRPL12, USP10, MELK, MRE11, RPLP1, RACK1, H1-3, H1-2, EXOSC10, SUMO2, YWHAZ,
FBXO22, U2AF1, RPS21, ZC3HAV1, CCT8, PPIA, RCC2, HNRNPA1, TUBA1B, DYNC1I2, NOP53, KHDRBS1, ATAD3A, PSMA7, RBM39, DPY30, GAPDH, DYNLL1, PABPC1, EBNA1BP2, TBKBP1, PRKAA1, MYL6, DYNC1LI1, MDN1,
SIK3, NUDT21, RPL26L1, SNU13, KRT9, IGF2BP3, MRPS34, IKBKE, AURKA, SNRNP200, H1-5, KRT1, TSR1, DDR1, NOP9, PSMC5, KRT16, DRG1, DDOST, RPL18, RTCA, FASTKD2, HSPD1, RPS27, RPS16,
NUAK1, PRKACA, RPS15, RBM26, UPF1, RFC1, NUCLEOLIN, PUF60, PABPC4, MSH6, MRPS35, PKM, NEDD4L, SSR1, SF3B2, RPS2, RPS23, HADHB, SURF4, PSMD11, LARP4B, AKAP8, TCP1, RPL23A, H2BC7,
DDX18, SYK, SNRPD3, EIF2S3, DSG1, CDC5L, CAVIN3, POLR1G, KRT14, ATP5PB, ATP5F1A, RBMX, SOX15, NQO2, ILF2, MAPK8, EFTUD2, DKC1, GEMIN5, DDX23, PIM1, DDX6, MRPS14, RPA2, RPL31,
RPS14, ATP2A2, EIF3F, G3BP2, HNRNPAB, DDX17, EEF2, HDAC6, CPSF2, H1-10, AURKB, RAN, SLC3A2, TAF15, CIRBP, ASAH1, PRPF6, DDX47, FLG2, MYH9, INTS13, DDX3X, TUBB, SNRPB2, PSMC3,
GPRC5A, FUS, FAR1, GEMIN4, MRM1, STK4, RPL4, TRIM28, TNIK, FUBP1, RPL35A, KIF2A, DARS1, EIF3A, CDK1, CLTC, RPL11, PKP3, POLR2B, STRAP, PKN1, RUVBL2, POLR2C, CUL1, WDR36,
EIF3I, MRPS2, UBA52, RUVBL1, CDC42, RFC5, CSNK2A1, NUMA1, EIF3L, MARK4, EIF2S1, SERBP1, DLAT, CAND1, RFC4, TUBA1C, COPE, HMGB1, COPB1, NOP14, RPS29, FASN, RPL7, CSTF3, SPR,
CCDC85B, SLC25A5, RSL1D1, MRTO4, ELAVL1, PSMA2, GANAB, ZFP91, RNF2, EIF3H, PGAM5, PSMA6, RPL5, SART1, H1-1, TUBB4B, CCAR1, NAP1L1, EEF1G, DHX16, POLR2I, KPNA2, RTCB, GOLGB1, SF3B4,
EIF3C, RPL22, MRPS7, U2AF2, EPRS1, EPPK1, RPS28, GAK, SNRPE, CHCHD1, CHMP2A, RPS6KA1, RPL14, TFG, FLII, TPR, PRPF4, CSDE1, XRCC5, H2BC12, RPL37A, MOGS, PSMB1, PSMC1, USP7,
STK10, MRPL48, GYS1, SRSF1, RPS9, PRKAG2, KRT77, PARP1, PRKCA, TRMT112, DNAJC13, IARS1, EIF4G1, ADARB1, MTFMT, SNRPA1, MRPS27, YBX1, HNRNPM, TNK1, DDX21, IGF2BP1, RBBP4, RARS1, CALCOCO2,
PRPF19, IPO7, RPS15A, TJP1, CPT1A, EIF3B, CCT4, PYCR3, EXOSC5, RPL34, RPS10, HNRNPC, PRKDC, PSMD1, RPS26, PSMB4, TRMT61A, LAMB2, RPL17, KRT18, FLNA, ZFR, LARP1, MYBBP1A, AGBL1,
SPTBN1, DSP, S100A8, EMD, PRNP, WDR5, GSN, RPS24, NSUN2, HSPH1, HDGF, SSRP1, MATR3, RPSA, SNRNP70, HSPA1B, SRSF7, CCT6A, PRPF8, MRPL9, MTREX, PLK1, DDX50, PTCD3, XPO1,
PWP2, HSPA5, HSP90AB1, SF3A1, PKN2, PPL, RANBP2, TNPO1, KRT5, RPL38, RRS1, KRT80, HSPA4, DDX56, KRT78, ABCF1, PSMD4, RPL7A, HNRNPU, SF3B5, AP2A1, GSK3A, PES1, EWSR1, IMPDH2,
SUPT16H, LIMA1, MRPS16, RPN1, RPL24, KRT6B, PRPF3, RPS6KA6, GNL3, SLC1A3, KRT4, LYZ, RPS11, SND1, RPL32, HNRNPK, DIMT1, RPS4X, RPL23, SNRPD1, RPS5, DDRGK1, SNRPC, PSMD2, BCAS2,
DDB1, AIMP1, RBM42, NAT10, CAMK2G, RPA3, CPSF7, BRIX1, KRT15, PDPK1, ESF1, PSMC2, RBBP7, RRP12, DDX54, MRPS9, ATP5PD, POP1, RPL3, AAK1, YBEY, ASPH, PHB1, UTP3, SMC4,
CCT5, U2SURP, RPS7, RPL27, EIF3E, TARDBP, TMED9, THRAP3, ZC3H11A, HDLBP, EIF3K, DSC1, PLRG1, CPSF6, UTP14A, PPP1R10, DDX5, EIF4H, SPTAN1, RPL18A, RPLP0, TOP1, SLTM, RPS17, VCP,
TOX4, KTN1, INTS15, ZC3H4, SUB1, POLR2E, ILF3, PHF5A, RPS25, CCT2, AHNAK, SRSF2, S100A9, AZI2, PRMT1, RPL19, PRKAB1, BCAP31, PSMC6, CKAP4, AKAP1, ANP32A, BYSL, SLC25A3, NOP16,
QARS, ECPAS, GTF2I, HDAC2, MAPK14, PAXIP1, TUBA4A, PRKAA2, HNRNPA0, LRPPRC, DYNC1LI2, CAMKK2, SRSF5, RPS8, ACOX1, UFL1, NELFE, SQSTM1, DAZAP1, HACD3, RPS19, KRT10, RPLP2, FBL, ABCD3,
NOLC1, FGFBP1, PSIP1, HNRNPA2B1, AP2B1, EEF1D, PDIA4, SYNCRIP, MLEC, SFPQ, MICU1, CAMK2D, HSPB1, H1-4, RPL10A, PRRC2C, CAPRIN1, EIF3G, PCBP1, RPL10, AIMP2, HNRNPL, DHX9, RPL35, RPA1,
CSE1L, PSMD3, GTPBP1, HSP90B1, TMPO, MARS1, ACOT9, EXOSC6, IMP3, MAP3K11, POLD1, DDX27, KRT6A, KARS1, DDX1, NCAPD3, HSPA8, RBM17, FER, ATP5F1B, XRCC6, DYNC1H1, RPL21, CCT3, RPL13,
SNRPD2, RPL8, ACTN4, IQGAP1, ZCCHC3, SLIRP, HNRNPF, KHSRP, PSMA4, RRP1B, FARSB, CPSF1, HSD17B4, TFB2M, INTS10, PIGK, NACA, EIF5B, PSMD12, NOP2, STAU1, SIK2, RPN2, DHX15, EZR,
ALDH3A2, CAT, RPS6, DCD, CDK3, COPB2, MARK3, NONO
